Compound: AICA ribonucleotide
Species: Homo sapiens
Database: DSigDB
Evidence: ChEMBL activity

Targets (2):
- CASP9 (caspase 9)
- CASP3 (caspase 3)
